Organism: Rattus norvegicus
Source: Rat Genome Database disease ontology annotations
Evidence codes: ISO sequence orthology

Genes annotated directly (1):
- Maf (MAF bZIP transcription factor): ISO from CTD; ISO from OMIM; ISO from ClinVar PMID:12620964

Disease: Ayme-Gripp syndrome
A syndrome characterized by congenital cataracts, sensorineural hearing loss, intellectual disability, seizures, brachycephaly, a distinctive flat facial appearance, and reduced growth that has material basis in heterozygous mutation in MAF on chromosome 16q23.2.
Identifier: DOID:0111688
Synonyms: AYGRP; congenital cataracts with sensorineural deafness, Down syndrome-like facial appearance, short stature, and mental retardation
Parent terms: is a autosomal dominant disease; is a sensorineural hearing loss; is a intellectual disability; is a syndrome; is a cataract; is a Facies; is a Growth Disorders
